Organism: Homo sapiens
Source: Human Protein Atlas (part 2 of 3)

Genes, continued:
- FAT1: (cell type enhanced, 475.6 nCPM)
- FAT3: (cell type enhanced, 463.6 nCPM)
- FBLN1: (cell type enhanced, 687.6 nCPM)
- FBLN7: (cell type enhanced, 55.2 nCPM)
- FBP2: (cell type enhanced, 192.1 nCPM)
- FBXL13 (F-box and leucine rich repeat protein 13): (cell type enhanced, 467.8 nCPM)
- FBXL2: (cell type enhanced, 347.1 nCPM)
- FBXL7: (cell type enhanced, 1467.9 nCPM)
- FBXO15: (group enriched, 233.3 nCPM)
- FBXO17: (cell type enhanced, 31.6 nCPM)
- FBXO36: (cell type enhanced, 172.4 nCPM)
- FBXW10B: (group enriched, 5.2 nCPM)
- FBXW8: (cell type enhanced, 236.0 nCPM)
- FBXW9: (cell type enhanced, 88.7 nCPM)
- FER1L5: (cell type enhanced, 28.1 nCPM)
- FGF16: (cell type enhanced, 1.6 nCPM)
- FGF2: (cell type enhanced, 183.7 nCPM)
- FGFR2: (group enriched, 1986.7 nCPM)
- FHAD1: (group enriched, 681.4 nCPM)
- FJX1: (cell type enhanced, 32.3 nCPM)
- FKBP2: (cell type enhanced, 38.2 nCPM)
- FKBPL: (cell type enhanced, 1.2 nCPM)
- FLACC1: (cell type enhanced, 168.9 nCPM)
- FLRT2: (cell type enhanced, 888.2 nCPM)
- FMN2: (cell type enhanced, 798.7 nCPM)
- FNDC1 (fibronectin type III domain containing 1): (group enriched, 92.0 nCPM)
- FNDC5: (cell type enhanced, 39.4 nCPM)
- FNDC7: (cell type enriched, 38.9 nCPM)
- FNIP1: (group enriched, 296.6 nCPM)
- FOCAD: (cell type enhanced, 1039.9 nCPM)
- FOLR1: (cell type enhanced, 789.3 nCPM)
- FOXA2: (cell type enhanced, 76.5 nCPM)
- FOXB1: (cell type enhanced, 7.9 nCPM)
- FOXG1: (group enriched, 20.4 nCPM)
- FOXJ1 (forkhead box J1): (cell type enriched, 585.9 nCPM)
- FOXN4: (cell type enhanced, 54.9 nCPM)
- FOXO6: (cell type enhanced, 5.9 nCPM)
- FPGT: (cell type enhanced, 57.2 nCPM)
- FRK: (group enriched, 498.1 nCPM)
- FRMPD2 (FERM and PDZ domain containing 2): (cell type enhanced, 553.8 nCPM)
- FRMPD3: (cell type enhanced, 48.5 nCPM)
- FSBP: (cell type enhanced, 5.6 nCPM)
- FTO: (cell type enhanced, 2047.8 nCPM)
- FUT9: (cell type enhanced, 565.8 nCPM)
- FYB2: (cell type enhanced, 943.3 nCPM)
- FZD3: (cell type enhanced, 380.9 nCPM)
- GABBR1: (cell type enhanced, 72.9 nCPM)
- GABRA3: (cell type enhanced, 223.9 nCPM)
- GABRG1: (cell type enhanced, 383.4 nCPM)
- GAGE10 (G antigen 10): (cell type enhanced, 11.7 nCPM)
- GALNS: (cell type enhanced, 104.8 nCPM)
- GALNT11: (cell type enhanced, 1027.2 nCPM)
- GALNT16: (cell type enhanced, 52.7 nCPM)
- GALNT17: (cell type enhanced, 1724.1 nCPM)
- GALNT8: (cell type enhanced, 93.7 nCPM)
- GARRE1: (cell type enhanced, 185.5 nCPM)
- GAS2L2: (cell type enriched, 54.9 nCPM)
- GASK1A: (cell type enhanced, 23.8 nCPM)
- GBA3 (glucosylceramidase beta 3 (gene/pseudogene)): (cell type enhanced, 157.6 nCPM)
- GBGT1: (cell type enhanced, 7.6 nCPM)
- GBP1 (guanylate binding protein 1): (cell type enhanced, 290.0 nCPM)
- GBX2: (group enriched, 2.2 nCPM)
- GCLM (glutamate-cysteine ligase modifier subunit): (cell type enhanced, 453.7 nCPM)
- GCNT2: (group enriched, 398.4 nCPM)
- GDA (guanine deaminase): (group enriched, 906.4 nCPM)
- GDPD2: (cell type enhanced, 22.6 nCPM)
- GEN1 (GEN1 structure-specific endonuclease): (cell type enhanced, 268.8 nCPM)
- GET1: (cell type enhanced, 83.9 nCPM)
- GET4: (group enriched, 14.5 nCPM)
- GINS3: (group enriched, 68.8 nCPM)
- GIPR: (cell type enhanced, 120.1 nCPM)
- GJA1: (cell type enhanced, 288.7 nCPM)
- GJA4 (gap junction protein alpha 4): (cell type enhanced, 87.8 nCPM)
- GJB7: (cell type enhanced, 29.8 nCPM)
- GJD4: (cell type enhanced, 1.0 nCPM)
- GLIS2: (cell type enhanced, 9.9 nCPM)
- GLIS3: (cell type enhanced, 1624.0 nCPM)
- GLYATL3: (cell type enhanced, 3.0 nCPM)
- GMNC: (cell type enhanced, 57.4 nCPM)
- GNA14: (cell type enhanced, 657.0 nCPM)
- GNG10: (cell type enhanced, 12.7 nCPM)
- GOLGA8H: (cell type enhanced, 3.1 nCPM)
- GOLGA8M: (cell type enhanced, 5.6 nCPM)
- GOLGA8N: (cell type enhanced, 6.5 nCPM)
- GOSR2: (cell type enhanced, 52.5 nCPM)
- GP1BB: (group enriched, 20.9 nCPM)
- GPM6A: (cell type enhanced, 2309.3 nCPM)
- GPM6B (glycoprotein M6B): (cell type enhanced, 522.3 nCPM)
- GPR135: (cell type enhanced, 79.4 nCPM)
- GPR155 (G protein-coupled receptor 155): (cell type enhanced, 876.0 nCPM)
- GPR156: (cell type enhanced, 32.4 nCPM)
- GPR162: (group enriched, 114.0 nCPM)
- GPR19: (cell type enhanced, 16.9 nCPM)
- GPR37L1: (group enriched, 63.4 nCPM)
- GPR63: (cell type enhanced, 113.4 nCPM)
- GPR83: (group enriched, 2.9 nCPM)
- GPRASP3: (group enriched, 28.8 nCPM)
- GPS2 (G protein pathway suppressor 2): (cell type enhanced, 23.3 nCPM)
- GRAMD1B: (cell type enhanced, 912.9 nCPM)
- GRAMD2A: (cell type enhanced, 146.4 nCPM)
- GRAMD2B: (cell type enhanced, 629.7 nCPM)
- GRIK4: (cell type enhanced, 321.1 nCPM)
- GRIK5: (cell type enhanced, 49.4 nCPM)
- GRIN2A: (cell type enhanced, 474.4 nCPM)
- GRIN3B: (cell type enriched, 110.5 nCPM)
- GRM8 (glutamate metabotropic receptor 8): (cell type enriched, 5167.3 nCPM)
- GSTA2: (cell type enhanced, 711.2 nCPM)
- GSTA3: (group enriched, 239.3 nCPM)
- GSTT2B: (cell type enhanced, 2.5 nCPM)
- GTF2H1: (cell type enhanced, 90.0 nCPM)
- GTF2H4: (group enriched, 3.8 nCPM)
- GTF2IRD2: (group enriched, 39.5 nCPM)
- GULP1 (GULP PTB domain containing engulfment adaptor 1): (cell type enhanced, 1426.0 nCPM)
- GYG2: (group enriched, 201.9 nCPM)
- H2AC25 (H2A clustered histone 25): (cell type enhanced, 4.1 nCPM)
- HAGHL (hydroxyacylglutathione hydrolase like): (cell type enhanced, 197.3 nCPM)
- HAUS3: (group enriched, 1.6 nCPM)
- HCN3: (cell type enhanced, 2.9 nCPM)
- HDAC8: (group enriched, 387.9 nCPM)
- HDAC9: (cell type enhanced, 4756.6 nCPM)
- HEATR5A: (cell type enhanced, 172.7 nCPM)
- HELLS: (cell type enhanced, 149.3 nCPM)
- HEPACAM: (cell type enhanced, 76.2 nCPM)
- HERC2: (cell type enhanced, 154.5 nCPM)
- HERC3: (group enriched, 115.2 nCPM)
- HES6: (cell type enhanced, 197.0 nCPM)
- HHAT: (group enriched, 162.0 nCPM)
- HHLA2: (group enriched, 234.1 nCPM)
- HIGD1C: (group enriched, 2.8 nCPM)
- HMGN3: (cell type enhanced, 1219.0 nCPM)
- HOATZ: (group enriched, 1079.5 nCPM)
- HOGA1: (cell type enhanced, 72.1 nCPM)
- HOXB4: (cell type enhanced, 1.2 nCPM)
- HOXB8: (group enriched, 2.9 nCPM)
- HOXC4: (group enriched, 121.1 nCPM)
- HOXD1: (cell type enhanced, 44.5 nCPM)
- HOXD4: (cell type enhanced, 1.1 nCPM)
- HPS5 (HPS5 biogenesis of lysosomal organelles complex 2 subunit 2): (cell type enhanced, 49.8 nCPM)
- HPSE2: (cell type enhanced, 688.3 nCPM)
- HRK (harakiri, BCL2 interacting protein): (cell type enhanced, 44.9 nCPM)
- HS3ST3A1: (cell type enhanced, 261.8 nCPM)
- HSD11B1L: (cell type enhanced, 24.8 nCPM)
- HSD17B14: (cell type enhanced, 167.0 nCPM)
- HSD17B7 (hydroxysteroid 17-beta dehydrogenase 7): (cell type enhanced, 104.9 nCPM)
- HSF1: (cell type enhanced, 30.2 nCPM)
- HSPA12A: (cell type enhanced, 370.1 nCPM)
- HSPA1A: (group enriched, 349.6 nCPM)
- HSPA1B: (group enriched, 337.4 nCPM)
- HSPA1L: (cell type enhanced, 2.7 nCPM)
- HSPB2: (cell type enhanced, 1.7 nCPM)
- HSPBP1: (cell type enhanced, 144.7 nCPM)
- HTD2 (hydroxyacyl-thioester dehydratase type 2): (group enriched, 11.7 nCPM)
- HTR2A: (cell type enhanced, 69.5 nCPM)
- HTR2C: (cell type enriched, 18809.0 nCPM)
- HVCN1 (hydrogen voltage gated channel 1): (cell type enhanced, 294.4 nCPM)
- HYDIN: (cell type enriched, 1646.9 nCPM)
- HYPK (huntingtin interacting protein K): (group enriched, 17.8 nCPM)
- IBSP: (cell type enhanced, 1.2 nCPM)
- IBTK: (group enriched, 142.4 nCPM)
- ICA1L: (cell type enhanced, 256.1 nCPM)
- IDS (iduronate 2-sulfatase): (cell type enhanced, 106.8 nCPM)
- IFRD1 (interferon related developmental regulator 1): (cell type enhanced, 100.0 nCPM)
- IFT140: (cell type enhanced, 144.6 nCPM)
- IFT172: (cell type enhanced, 290.5 nCPM)
- IFT25: (cell type enhanced, 367.6 nCPM)
- IFT27 (intraflagellar transport 27): (cell type enhanced, 316.5 nCPM)
- IFT38: (cell type enhanced, 218.0 nCPM)
- IFT43: (cell type enhanced, 383.0 nCPM)
- IFT46: (cell type enhanced, 170.8 nCPM)
- IFT54: (cell type enhanced, 474.7 nCPM)
- IFT56: (cell type enhanced, 254.7 nCPM)
- IFT70A: (group enriched, 31.9 nCPM)
- IFT70B: (cell type enhanced, 54.0 nCPM)
- IFT80: (group enriched, 214.3 nCPM)
- IFT81: (cell type enhanced, 287.7 nCPM)
- IFT88: (cell type enhanced, 505.2 nCPM)
- IFTAP: (group enriched, 255.0 nCPM)
- IGF2BP2: (cell type enhanced, 863.1 nCPM)
- IGSF10: (cell type enhanced, 82.3 nCPM)
- IGSF9B: (cell type enhanced, 149.6 nCPM)
- IHH: (cell type enhanced, 30.6 nCPM)
- IK: (cell type enhanced, 913.2 nCPM)
- IL16: (cell type enhanced, 242.1 nCPM)
- IL17C: (cell type enhanced, 3.8 nCPM)
- IL17RC: (group enriched, 16.4 nCPM)
- IL17RD (interleukin 17 receptor D): (cell type enhanced, 107.7 nCPM)
- IL20RA: (cell type enhanced, 134.1 nCPM)
- IL27RA: (cell type enhanced, 8.1 nCPM)
- IL5RA: (cell type enhanced, 97.1 nCPM)
- INHBB: (cell type enhanced, 73.8 nCPM)
- INMT: (cell type enhanced, 6.9 nCPM)
- INO80B: (cell type enhanced, 6.5 nCPM)
- INO80D: (group enriched, 116.9 nCPM)
- INTS3: (group enriched, 63.3 nCPM)
- INTU: (cell type enhanced, 422.4 nCPM)
- IPO4: (cell type enhanced, 3.2 nCPM)
- IQANK1: (group enriched, 59.8 nCPM)
- IQCH (IQ motif containing H): (cell type enhanced, 467.5 nCPM)
- IQCK (IQ motif containing K): (cell type enhanced, 353.7 nCPM)
- IQUB: (cell type enhanced, 222.0 nCPM)
- IRF9: (cell type enhanced, 26.2 nCPM)
- ISY1: (cell type enhanced, 17.0 nCPM)
- ITCH: (group enriched, 286.1 nCPM)
- ITGB8: (cell type enhanced, 1689.6 nCPM)
- ITPK1: (group enriched, 81.9 nCPM)
- ITPKB: (cell type enhanced, 888.6 nCPM)
- JAG1: (cell type enhanced, 300.0 nCPM)
- JAKMIP2: (cell type enhanced, 328.7 nCPM)
- JHY: (cell type enhanced, 215.1 nCPM)
- JMJD7: (group enriched, 4.5 nCPM)
- JPH1: (cell type enhanced, 315.7 nCPM)
- KANK1: (cell type enhanced, 1717.9 nCPM)
- KANSL1: (group enriched, 976.6 nCPM)
- KAT6B: (group enriched, 237.3 nCPM)
- KATNAL2: (cell type enhanced, 298.5 nCPM)
- KATNIP: (cell type enhanced, 336.6 nCPM)
- KAZN: (cell type enhanced, 2833.8 nCPM)
- KBTBD11: (group enriched, 21.2 nCPM)
- KBTBD4: (group enriched, 6.9 nCPM)
- KCNC3: (cell type enhanced, 57.1 nCPM)
- KCNE1: (group enriched, 249.7 nCPM)
- KCNF1: (cell type enhanced, 17.0 nCPM)
- KCNG3: (cell type enhanced, 80.7 nCPM)
- KCNH3: (cell type enhanced, 35.7 nCPM)
- KCNH5: (cell type enhanced, 357.0 nCPM)
- KCNJ13: (cell type enhanced, 154.5 nCPM)
- KCNJ3: (cell type enhanced, 560.5 nCPM)
- KCNJ4: (group enriched, 11.7 nCPM)
- KCNK13: (cell type enhanced, 265.0 nCPM)
- KCNMA1: (cell type enhanced, 1320.9 nCPM)
- KCNMB2 (potassium calcium-activated channel subfamily M regulatory beta subunit 2): (group enriched, 1528.9 nCPM)
- KCNN3: (cell type enhanced, 351.5 nCPM)
- KCNQ4: (cell type enhanced, 31.0 nCPM)
- KCNRG: (cell type enhanced, 110.8 nCPM)
- KCTD11: (cell type enhanced, 3.8 nCPM)
- KCTD17: (cell type enhanced, 52.2 nCPM)
- KCTD2: (cell type enhanced, 175.3 nCPM)
- KCTD7: (cell type enhanced, 21.7 nCPM)
- KCTD8: (cell type enhanced, 644.6 nCPM)
- KDM4A: (group enriched, 39.2 nCPM)
- KIAA0319: (cell type enhanced, 277.2 nCPM)
- KIAA0825: (cell type enhanced, 1262.9 nCPM)
- KIAA1328: (cell type enhanced, 630.0 nCPM)
- KIAA1549L: (cell type enhanced, 157.7 nCPM)
- KIAA1755: (cell type enhanced, 41.4 nCPM)
- KIAA2012: (cell type enriched, 770.3 nCPM)
- KIF17: (group enriched, 41.8 nCPM)
- KIF19: (cell type enhanced, 100.8 nCPM)
- KIF21A: (cell type enhanced, 585.7 nCPM)
- KIF24: (cell type enhanced, 97.4 nCPM)
- KIF27: (cell type enhanced, 312.1 nCPM)
- KIF3A: (cell type enhanced, 204.6 nCPM)
- KIF6: (group enriched, 454.0 nCPM)
- KIF9: (group enriched, 753.0 nCPM)
- KL: (cell type enhanced, 276.1 nCPM)
- KLHDC7A: (cell type enhanced, 10.5 nCPM)
- KLHDC8A: (cell type enhanced, 69.2 nCPM)
- KLHL14: (cell type enhanced, 49.0 nCPM)
- KLHL32: (group enriched, 590.4 nCPM)
- KLKB1 (kallikrein B1): (group enriched, 114.7 nCPM)
- KNDC1: (cell type enhanced, 188.2 nCPM)
- KRABD2: (cell type enhanced, 35.4 nCPM)
- KRTAP5-10: (cell type enhanced, 2.5 nCPM)
- KYAT1: (group enriched, 77.7 nCPM)
- L3MBTL1: (group enriched, 22.8 nCPM)
- LAMA1 (laminin subunit alpha 1): (cell type enhanced, 220.6 nCPM)
- LCA5: (cell type enhanced, 251.6 nCPM)
- LDLRAD1: (cell type enriched, 428.3 nCPM)
- LDLRAD4: (cell type enhanced, 2112.5 nCPM)
- LEF1: (cell type enhanced, 264.9 nCPM)
- LEKR1: (cell type enhanced, 317.6 nCPM)
- LENG8: (cell type enhanced, 191.6 nCPM)
- LENG9: (cell type enhanced, 8.7 nCPM)
- LGI1: (cell type enhanced, 465.5 nCPM)
- LGSN: (cell type enhanced, 29.5 nCPM)
- LIPJ: (group enriched, 28.1 nCPM)
- LLGL1: (cell type enhanced, 7.1 nCPM)
- LMLN: (cell type enhanced, 130.7 nCPM)
- LMNTD1: (cell type enhanced, 1131.5 nCPM)
- LMO2 (LIM domain only 2): (cell type enhanced, 222.4 nCPM)
- LMX1A: (group enriched, 570.4 nCPM)
- LOC102723971: (cell type enhanced, 1.3 nCPM)
- LOC112694756: (cell type enhanced, 14.6 nCPM)
- LOXL1: (cell type enhanced, 164.7 nCPM)
- LPAR3: (cell type enhanced, 106.4 nCPM)
- LPAR4: (group enriched, 34.8 nCPM)
- LRG1: (cell type enhanced, 6.2 nCPM)
- LRGUK: (cell type enhanced, 544.1 nCPM)
- LRIT3: (group enriched, 4.5 nCPM)
- LRP11: (cell type enhanced, 71.1 nCPM)
- LRP2BP: (cell type enhanced, 248.6 nCPM)
- LRP6: (group enriched, 238.3 nCPM)
- LRRC10B (leucine rich repeat containing 10B): (cell type enriched, 225.3 nCPM)
- LRRC18 (leucine rich repeat containing 18): (group enriched, 4.3 nCPM)
- LRRC23: (cell type enhanced, 337.6 nCPM)
- LRRC34: (group enriched, 134.4 nCPM)
- LRRC36: (cell type enhanced, 75.6 nCPM)
- LRRC37A2: (cell type enhanced, 28.1 nCPM)
- LRRC3B (leucine rich repeat containing 3B): (cell type enhanced, 163.0 nCPM)
- LRRC4: (cell type enhanced, 74.3 nCPM)
- LRRC43: (cell type enhanced, 101.3 nCPM)
- LRRC45: (cell type enhanced, 66.3 nCPM)
- LRRC46: (group enriched, 392.7 nCPM)
- LRRC49: (cell type enhanced, 187.2 nCPM)
- LRRC4B: (cell type enhanced, 69.1 nCPM)
- LRRC63: (cell type enhanced, 96.4 nCPM)
- LRRC74B: (cell type enriched, 333.2 nCPM)
- LRRC9 (leucine rich repeat containing 9): (group enriched, 885.1 nCPM)
- LRRIQ1: (group enriched, 1857.0 nCPM)
- LRRN2: (cell type enhanced, 176.9 nCPM)
- LSAMP: (cell type enhanced, 2700.1 nCPM)
- LSM14A: (cell type enhanced, 256.4 nCPM)
- LSMEM1 (leucine rich single-pass membrane protein 1): (cell type enhanced, 9.9 nCPM)
- LTB4R: (cell type enhanced, 6.0 nCPM)
- LXN: (cell type enhanced, 196.4 nCPM)
- LY6G5B: (group enriched, 10.0 nCPM)
- LYNX1: (cell type enhanced, 15.5 nCPM)
- LYPLAL1: (cell type enhanced, 476.4 nCPM)
- MAD1L1: (cell type enhanced, 62.5 nCPM)
- MAGIX: (cell type enhanced, 66.4 nCPM)
- MAML1: (cell type enhanced, 39.4 nCPM)
- MAN1C1: (cell type enhanced, 284.9 nCPM)
- MANSC1: (cell type enhanced, 23.6 nCPM)
- MAP1A: (cell type enhanced, 181.2 nCPM)
- MAP3K15 (mitogen-activated protein kinase kinase kinase 15): (cell type enhanced, 316.3 nCPM)
- MAP3K19: (group enriched, 474.7 nCPM)
- MAP6: (cell type enhanced, 122.6 nCPM)
- MAP9: (cell type enhanced, 237.2 nCPM)
- MAPK10: (cell type enhanced, 2326.9 nCPM)
- MAPK15: (cell type enriched, 134.2 nCPM)
- MAPK4: (group enriched, 533.1 nCPM)
- MARF1 (meiosis regulator and mRNA stability factor 1): (cell type enhanced, 42.4 nCPM)
- MARK1: (cell type enhanced, 551.4 nCPM)
- MARVELD2: (cell type enhanced, 26.6 nCPM)
- MATCAP2: (cell type enhanced, 107.3 nCPM)
- MCIDAS: (cell type enriched, 57.0 nCPM)
- MCM8: (cell type enhanced, 12.6 nCPM)
- MDFIC: (cell type enhanced, 459.7 nCPM)
- MDH1B: (group enriched, 127.1 nCPM)
- MDM2: (cell type enhanced, 661.7 nCPM)
- ME2: (cell type enhanced, 392.8 nCPM)
- MED12L: (cell type enhanced, 1516.9 nCPM)
- MED17: (cell type enhanced, 38.9 nCPM)
- MED20: (group enriched, 5.7 nCPM)
- MED22: (cell type enhanced, 6.1 nCPM)
- MEF2B: (group enriched, 36.4 nCPM)
- MEIG1: (group enriched, 54.3 nCPM)
- MEMO1 (mediator of cell motility 1): (group enriched, 141.6 nCPM)
- MEPE: (group enriched, 6.6 nCPM)
- METRN: (group enriched, 690.0 nCPM)
- METTL24: (cell type enhanced, 189.1 nCPM)
- METTL27: (cell type enhanced, 102.0 nCPM)
- METTL9: (cell type enhanced, 70.9 nCPM)
- MICAL2: (cell type enhanced, 659.1 nCPM)
- MICAL3 (microtubule associated monooxygenase, calponin and LIM domain containing 3): (cell type enhanced, 439.4 nCPM)
- MID1: (cell type enhanced, 1189.6 nCPM)
- MIEF2: (cell type enhanced, 6.6 nCPM)
- MINDY4: (cell type enhanced, 18.6 nCPM)
- MIPEP: (cell type enhanced, 317.0 nCPM)
- MISO1: (cell type enhanced, 25.9 nCPM)
- MISP3: (cell type enhanced, 18.0 nCPM)
- MKRN3: (group enriched, 60.3 nCPM)
- MKS1 (MKS transition zone complex subunit 1): (cell type enhanced, 46.1 nCPM)
- MLC1: (cell type enhanced, 154.5 nCPM)
- MLLT6: (group enriched, 65.2 nCPM)
- MLYCD: (cell type enhanced, 33.3 nCPM)
- MMEL1: (cell type enhanced, 9.7 nCPM)
- MMP11: (cell type enhanced, 1.3 nCPM)
- MMP13: (cell type enhanced, 2.1 nCPM)
- MNS1: (group enriched, 491.5 nCPM)
- MOB1B: (cell type enhanced, 442.7 nCPM)
- MOK: (cell type enhanced, 549.8 nCPM)
- MORN1: (cell type enhanced, 147.7 nCPM)
- MORN5: (group enriched, 570.8 nCPM)
- MOSMO: (group enriched, 113.9 nCPM)
- MOSPD1: (cell type enhanced, 166.1 nCPM)
- MPDZ: (cell type enhanced, 595.9 nCPM)
- MRLN (myoregulin): (group enriched, 116.0 nCPM)
- MRM2: (group enriched, 5.1 nCPM)
- MRNIP: (group enriched, 60.8 nCPM)
- MROH9: (cell type enriched, 386.4 nCPM)
- MRPL38: (cell type enhanced, 22.2 nCPM)
- MRPS12: (cell type enhanced, 5.3 nCPM)
- MRPS18B: (cell type enhanced, 13.0 nCPM)
- MRPS24: (cell type enhanced, 15.2 nCPM)
- MRPS31: (cell type enhanced, 446.4 nCPM)
- MS4A8 (membrane spanning 4-domains A8): (group enriched, 1182.7 nCPM)
- MSH5: (cell type enhanced, 27.4 nCPM)
- MSI2: (cell type enhanced, 2522.2 nCPM)
- MSRA: (cell type enhanced, 316.1 nCPM)
- MSX1: (group enriched, 227.6 nCPM)
- MT1A: (group enriched, 257.3 nCPM)
- MTARC2: (cell type enhanced, 266.6 nCPM)
- MTMR10: (group enriched, 80.6 nCPM)
- MTMR9: (group enriched, 46.4 nCPM)
- MTNR1B: (cell type enhanced, 2.3 nCPM)
- MTUS2: (cell type enhanced, 599.1 nCPM)
- MUC1: (cell type enhanced, 126.5 nCPM)
- MUC16: (cell type enhanced, 634.4 nCPM)
- MUC20: (cell type enhanced, 24.9 nCPM)
- MUC4: (cell type enhanced, 9.3 nCPM)
- MUSK (muscle associated receptor tyrosine kinase): (cell type enhanced, 194.2 nCPM)
- MVB12B: (cell type enhanced, 437.9 nCPM)
- MYB: (cell type enhanced, 157.6 nCPM)
- MYCBP: (cell type enhanced, 32.4 nCPM)
- MYCBPAP (MYCBP associated protein): (group enriched, 87.1 nCPM)
- MYCL: (cell type enhanced, 79.8 nCPM)
- MYG1: (cell type enhanced, 11.9 nCPM)
- MYLK3: (cell type enhanced, 281.2 nCPM)
- MYO19: (cell type enhanced, 72.3 nCPM)
- MYO3A: (cell type enhanced, 129.1 nCPM)
- MYO5C: (cell type enhanced, 262.3 nCPM)
- MYO7A: (cell type enhanced, 69.9 nCPM)
- MYOCOS: (cell type enhanced, 29.0 nCPM)
- MYRIP: (cell type enhanced, 1276.4 nCPM)
- NAA11: (cell type enhanced, 36.1 nCPM)
- NADK2: (cell type enhanced, 192.6 nCPM)
- NAP1L4: (cell type enhanced, 378.9 nCPM)
- NAPB: (cell type enhanced, 167.9 nCPM)
- NARS2: (cell type enhanced, 342.6 nCPM)
- NAT1: (cell type enhanced, 176.1 nCPM)
- NAT14: (cell type enhanced, 90.9 nCPM)
- NBEA: (cell type enhanced, 1018.9 nCPM)
- NCAM2: (cell type enhanced, 975.9 nCPM)
- NCR3LG1: (cell type enhanced, 51.4 nCPM)
- NDE1 (nudE neurodevelopment protein 1): (group enriched, 64.3 nCPM)
- NDNF: (cell type enhanced, 136.0 nCPM)
- NDUFB5: (cell type enhanced, 59.9 nCPM)
- NDUFS1: (cell type enhanced, 234.2 nCPM)
- NECAB1: (cell type enhanced, 566.3 nCPM)
- NEIL2: (cell type enhanced, 7.9 nCPM)
- NEK10: (cell type enhanced, 1481.7 nCPM)
- NEK11: (cell type enhanced, 1378.7 nCPM)
- NEK5: (cell type enriched, 663.9 nCPM)
- NELFA: (cell type enhanced, 222.7 nCPM)
- NELL2 (neural EGFL like 2): (cell type enhanced, 587.9 nCPM)
- NEURL4: (cell type enhanced, 7.7 nCPM)
- NFATC2: (cell type enhanced, 498.4 nCPM)
- NFKBIL1: (cell type enhanced, 8.4 nCPM)
- NHLH2 (nescient helix-loop-helix 2): (cell type enhanced, 7.4 nCPM)
- NHLRC4: (cell type enhanced, 1.9 nCPM)
- NHSL2: (cell type enhanced, 934.7 nCPM)
- NICN1 (nicolin 1, tubulin polyglutamylase complex subunit): (group enriched, 1.9 nCPM)
- NICOL1 (NELL2 interacting cell ontogeny regulator 1): (cell type enhanced, 599.8 nCPM)
- NID2: (cell type enhanced, 97.5 nCPM)
- NIM1K: (cell type enhanced, 85.0 nCPM)
- NIPA1: (group enriched, 31.4 nCPM)
- NKD2: (cell type enhanced, 2.1 nCPM)
- NKX2-1: (cell type enhanced, 1.0 nCPM)
- NLGN1 (neuroligin 1): (cell type enhanced, 2267.6 nCPM)
- NLRP14: (cell type enhanced, 6.8 nCPM)
- NMBR: (cell type enhanced, 23.6 nCPM)
- NME2: (cell type enhanced, 33.4 nCPM)
- NME5: (group enriched, 408.3 nCPM)
- NME7: (cell type enhanced, 394.4 nCPM)
- NME9: (cell type enhanced, 263.8 nCPM)
- NMNAT1: (cell type enhanced, 106.9 nCPM)
- NNAT (neuronatin): (cell type enhanced, 321.2 nCPM)
- NOX5: (cell type enhanced, 2.5 nCPM)
- NPAS3: (cell type enhanced, 4393.7 nCPM)
- NPHP1: (cell type enhanced, 338.5 nCPM)
- NPHP3 (nephrocystin 3): (group enriched, 83.8 nCPM)
- NPHP4: (cell type enhanced, 85.4 nCPM)
- NPIPA1: (cell type enhanced, 44.2 nCPM)
- NPIPA7: (cell type enhanced, 1.6 nCPM)
- NPIPB3: (cell type enhanced, 7.3 nCPM)
- NR6A1: (cell type enhanced, 1017.9 nCPM)
- NRBP2 (nuclear receptor binding protein 2): (cell type enhanced, 83.6 nCPM)
- NREP: (cell type enhanced, 239.2 nCPM)
- NRG3: (cell type enhanced, 3009.9 nCPM)
- NRG4: (cell type enhanced, 326.4 nCPM)
- NRL: (group enriched, 5.8 nCPM)
- NRN1L: (cell type enhanced, 1.5 nCPM)
- NRXN1: (cell type enhanced, 1563.6 nCPM)
- NSMF: (cell type enhanced, 192.3 nCPM)
- NSUN7: (cell type enhanced, 366.2 nCPM)
- NT5DC1: (cell type enhanced, 1726.7 nCPM)
- NTRK2: (cell type enhanced, 1515.5 nCPM)
- NUDC: (cell type enhanced, 733.9 nCPM)
- NUP160: (cell type enhanced, 101.0 nCPM)
- NUP62CL: (cell type enhanced, 65.2 nCPM)
- NWD1 (NACHT and WD repeat domain containing 1): (cell type enriched, 2510.4 nCPM)
- NXF2B: (cell type enriched, 3.8 nCPM)
- NXNL1: (cell type enriched, 21.0 nCPM)
- NXNL2: (cell type enhanced, 63.4 nCPM)
- OCA2: (group enriched, 805.2 nCPM)
- OCEL1 (occludin/ELL domain containing 1): (cell type enhanced, 126.8 nCPM)
- OCLN: (cell type enhanced, 62.6 nCPM)
- ODAD1: (cell type enriched, 162.8 nCPM)
- ODAD2: (group enriched, 653.3 nCPM)
- ODAD3: (cell type enhanced, 91.1 nCPM)
- ODAD4 (outer dynein arm docking complex subunit 4): (group enriched, 268.9 nCPM)
- ODF2L: (cell type enhanced, 593.9 nCPM)
- OGFOD2: (cell type enhanced, 11.9 nCPM)
- OMG (oligodendrocyte myelin glycoprotein): (cell type enhanced, 503.7 nCPM)
- OOSP3: (cell type enhanced, 38.6 nCPM)
- OR10C1: (cell type enriched, 1.0 nCPM)
- OR11A1 (olfactory receptor family 11 subfamily A member 1): (group enriched, 5.4 nCPM)
- OR12D1: (cell type enriched, 16.6 nCPM)
- OR12D2: (cell type enriched, 8.0 nCPM)
- OR14J1 (olfactory receptor family 14 subfamily J member 1): (cell type enriched, 63.3 nCPM)
- OR2H1: (group enriched, 5.1 nCPM)
- OR2J2: (cell type enriched, 42.6 nCPM)
- OR2M3: (cell type enhanced, 2.1 nCPM)
- OR2M4: (cell type enhanced, 3.1 nCPM)
- OR5V1: (cell type enriched, 55.7 nCPM)
- ORAI1: (cell type enhanced, 10.3 nCPM)
- OSBPL1A: (cell type enhanced, 644.8 nCPM)
- OSBPL6: (cell type enhanced, 382.4 nCPM)
- OSCP1: (group enriched, 245.8 nCPM)
- OTX2: (group enriched, 232.4 nCPM)
- P2RX2: (cell type enhanced, 5.5 nCPM)
- P4HTM (prolyl 4-hydroxylase, transmembrane): (cell type enhanced, 277.4 nCPM)
- PABPN1: (group enriched, 162.0 nCPM)
- PACRG: (cell type enhanced, 1762.1 nCPM)
- PALMD: (cell type enhanced, 390.0 nCPM)
- PAMR1: (cell type enhanced, 666.9 nCPM)
- PANK1: (cell type enhanced, 126.6 nCPM)
- PAQR4: (cell type enhanced, 105.7 nCPM)
- PAQR6: (cell type enhanced, 22.3 nCPM)
- PARD3B: (cell type enhanced, 2108.7 nCPM)
- PARL: (cell type enhanced, 78.0 nCPM)
- PARN: (cell type enhanced, 129.9 nCPM)
- PCDHA4 (protocadherin alpha 4): (cell type enhanced, 1.8 nCPM)
- PCDHA6: (cell type enhanced, 16.3 nCPM)
- PCDHB1: (cell type enhanced, 5.3 nCPM)
- PCDHB14: (group enriched, 10.1 nCPM)
- PCDHGA10: (group enriched, 14.1 nCPM)
- PCDHGA11: (group enriched, 2.4 nCPM)
- PCDHGA12: (cell type enhanced, 1.3 nCPM)
- PCDHGA2: (cell type enhanced, 1.4 nCPM)
- PCDHGA3: (cell type enhanced, 2.2 nCPM)
- PCDHGA5: (group enriched, 3.9 nCPM)
- PCDHGA6: (group enriched, 7.2 nCPM)
- PCDHGA7: (cell type enhanced, 2.2 nCPM)
- PCDHGA9: (cell type enhanced, 2.1 nCPM)
- PCDHGB4 (protocadherin gamma subfamily B, 4): (group enriched, 6.3 nCPM)
- PCDHGB5 (protocadherin gamma subfamily B, 5): (cell type enhanced, 1.7 nCPM)
- PCDHGB6: (group enriched, 5.2 nCPM)
- PCDHGB7 (protocadherin gamma subfamily B, 7): (group enriched, 1.9 nCPM)
- PCGF2: (group enriched, 20.6 nCPM)
- PCP4: (cell type enhanced, 647.6 nCPM)
- PCSK1N: (cell type enhanced, 1180.6 nCPM)
- PCYT1B: (cell type enhanced, 108.4 nCPM)
- PDCD6: (cell type enhanced, 57.1 nCPM)
- PDZD2: (cell type enhanced, 2846.4 nCPM)
- PDZD4: (cell type enhanced, 42.9 nCPM)
- PDZRN3: (cell type enhanced, 3031.7 nCPM)
- PEX26: (group enriched, 31.1 nCPM)
- PFDN5: (group enriched, 46.3 nCPM)
- PGR: (cell type enhanced, 335.0 nCPM)
- PHACTR2: (cell type enhanced, 2026.0 nCPM)
- PHKA1 (phosphorylase kinase regulatory subunit alpha 1): (cell type enhanced, 179.1 nCPM)
- PHYHIPL (phytanoyl-CoA 2-hydroxylase interacting protein like): (cell type enhanced, 318.6 nCPM)
- PIERCE1: (group enriched, 827.9 nCPM)
- PIERCE2: (cell type enhanced, 98.1 nCPM)
- PIGS: (cell type enhanced, 13.9 nCPM)
- PIGW: (cell type enhanced, 3.3 nCPM)
- PIH1D2: (group enriched, 176.7 nCPM)
- PIK3R2: (group enriched, 21.2 nCPM)
- PILRB: (group enriched, 79.6 nCPM)
- PINX1: (group enriched, 5.9 nCPM)
- PIP4K2B: (group enriched, 23.2 nCPM)
- PIP5K1B: (cell type enhanced, 2407.1 nCPM)
- PIRT (phosphoinositide interacting regulator of transient receptor potential channels): (group enriched, 16.3 nCPM)
- PITPNM1: (cell type enhanced, 78.4 nCPM)
- PITPNM2 (phosphatidylinositol transfer protein membrane associated 2): (cell type enhanced, 438.8 nCPM)
- PKD1L2: (cell type enhanced, 372.7 nCPM)
- PKNOX2: (cell type enhanced, 356.9 nCPM)
- PLA1A: (cell type enhanced, 58.2 nCPM)
- PLA2G4B: (group enriched, 10.0 nCPM)
- PLAAT2: (cell type enhanced, 90.7 nCPM)
- PLCB4: (cell type enhanced, 1249.2 nCPM)
- PLCH1: (cell type enhanced, 496.1 nCPM)
- PLCL1: (cell type enhanced, 1513.6 nCPM)
- PLD5: (group enriched, 2655.7 nCPM)
- PLEKHA5: (cell type enhanced, 2159.6 nCPM)
- PLEKHG4B: (cell type enhanced, 235.2 nCPM)
- PLEKHG7: (cell type enhanced, 290.5 nCPM)
- PLEKHS1: (cell type enhanced, 360.7 nCPM)
- PLK4: (cell type enhanced, 69.5 nCPM)
- PLPP2: (cell type enhanced, 299.2 nCPM)
- PLPPR3: (cell type enhanced, 112.0 nCPM)
- PLSCR3: (group enriched, 3.0 nCPM)
- PLXNA2: (cell type enhanced, 595.2 nCPM)
- PMF1: (group enriched, 33.8 nCPM)
- PNMA2: (cell type enhanced, 53.1 nCPM)
- PNMA8C: (cell type enhanced, 54.5 nCPM)
- PODNL1: (cell type enhanced, 9.2 nCPM)
- POGLUT3: (cell type enhanced, 98.5 nCPM)
- POLA2: (cell type enhanced, 10.0 nCPM)
- POLR2A: (cell type enhanced, 74.5 nCPM)
- POLR2J3-UPK3BL2: (cell type enhanced, 1.0 nCPM)
- POLR3E: (cell type enhanced, 48.5 nCPM)

Gene class: Elevated expression in Ciliated cells (cell type group)
